# ZNF286B (zinc finger protein 286B (pseudogene))

Organism: Homo sapiens
Source: ChEA3 tissue library, ovary
Content: genes co-expressed with the factor in samples of this tissue

Co-expressed genes (300):
MTCO1P28 KCTD16 AK2P2 RPL7P52 VDAC1P1 RP11-671E7.1 LRRC34P1 RP11-986E7.2 H3C9P HSP90AA4P CEACAMP6 MTCO3P31 SYNDIG1L RP11-249L12.1 KRTAP21-4P CCDC28A ACKR2 IMMTP1 PRSS41 STARP1 MESTP3 RP11-409K15.1 RP1-274L7.4 CTA-963H5.5 HNRNPCP1
ATP6AP1L RP11-184I16.3 RPL23AP74 CCDC42 DBF4P1 VPS26BP1 IMP3P2 UPF3AP2 RPL31P60 RP11-622C24.1 CISH LIPT1P1 RP1-224A6.8 WHAMMP2 RP11-106E7.1 RPS27P25 ELL2P1 GAPDHP15 RP1-168P16.3 GSTM3P2 AC006195.2 RP11-62C3.8 RP11-524L6.2 TXLNB C3orf85
GLUD1P3 RP11-420K14.6 RP11-62E14.2 HLA-J RPEP3 BRI3BPP1 THUMPD1P1 RPL7P49 RP11-311D14.1 ALDH7A1P1 LIPE ADAD2 RP11-325P15.2 PTTG3P AKAP3 AC005033.6 RP11-578F21.4 GPR149 ZC3H10 SRP72P2 AC002429.5 RS1 EIF4BP6 CD226 LRRC37A6P
PTP4A2 OR2L1P ZNF732 CRYZP1 MPRIPP1 RP11-8H2.1 RP11-454P7.3 RP11-155G15.3 ENTR1P2 ZFP69B EIF4BP3 SESN1 RP11-556O9.4 AC004158.1 AC017081.1 AC017081.3 SPATA32 CTD-3105H18.14 BCORP1 KIAA1614 FTMT RPL23AP7 OR5P3 RP11-126O22.9 EEF1A1P25
LL0XNC01-221F2.2 GRK7 AC018638.1 CDK3 RPL4P6 POLI RP3-468K18.7 PDZPH1P ZIC3 KRT18P60 RP11-77K12.5 RP11-440J4.2 RP11-606M12.1 GZF1 RP11-1415C14.4 GUCA1A LLNLF-187D8.1 PROB1 RP13-644M16.1 RP11-391L3.5 TBL1Y AL590235.1 NT5C3AP1 ZNF442 NDUFAF7
CTD-2033D24.2 MILR1 NPM1P30 DPRX AC108925.1 TMEM14DP PPFIA4 XKRX DMC1 BNIP3P39 TRGV2 SPINK4 PPP4R1L PTGES3L PPIG NKAIN3 ZNF774 CMC2 RP11-244F12.1 SPIN2A HTATSF1P1 DNAJA1P1 AC109829.2 RP13-104F24.1 RP11-483E23.2
PRDX2P3 RP11-24B13.2 AKTIP AC007256.5 AL023875.1 RP11-101E3.5 FBXL13 RPS20P4 AL136097.1 YBX1P2 SREK1 AC243945.1 BLACE CREG2 MTND1P10 RP11-1319K7.1 RP11-195E2.2 RPS11P6 RBBP4P2 RUSC1 AC002069.5 RP11-697N18.3 CYP2F1 CTD-2006C1.10 RPS10P14
TPTEP1 RP11-134E15.2 USP36 TRAV13-2 ARHGAP28 LDHAL6FP HNRNPA1P72 GNRH1 SLC22A25 ZNF19 PAK5 CACYBPP2 RP11-749H20.3 RP11-526A4.1 TIMM23B RP11-640M9.4 IFT70A ASB14 BDP1P FAM227A CSTPP1 RP11-1264N5.1 CD101 PPIAP13 ZNF487
RP11-6L6.2 ARHGAP42P4 RP11-402J7.2 RP11-628J14.1 TMC2 NR2E3 RRN3P3 TRIM24 ZNF875 JAG1 GATAD2B OSGEP CRACD CGREF1 GATC MARCHF8 RNF183 CWF19L1 MTRF1LP2 RASSF6 RP4-701O16.5 DENND10P1 PLPP4 SERBP1P6 RP11-436M15.1
FSD1L AC006042.8 CTD-2514C3.1 RP11-369K16.1 FRG1BP RP11-467H10.1 LHFPL4 AC066615.1 EXOSC1 CHMP4BP1 RP11-136C24.3 HTRA4 NDUFAF1 AC016142.1 AC104981.1 AL133335.1 RP11-1348G14.1 KANK3 SRRM4 RP3-423B22.5 OR2W5 TTC6 KCNRG TPH1 RP4-635E18.9
RP11-142C4.5 NTPCR TRPM8 CALM2P3 USP42 PPM1N ST20-MTHFS PSMD11 WDR93 KRT18P32 C1orf167 DNAI1 P2RX4 AC055733.1 SLC7A14 STAT6 RP11-313M3.1 FANK1 AC008810.1 AL135745.1 FBXO25 RP5-890O15.3 INO80C NUP214 GNAQP1
RP11-753G20.2 ARL15 GGTLC3 CRYZ TSPAN17 ZNF610 ACTR3B AC026150.6 RP4-675G8.3 TRAV4 CCIN IDO2 FAAP24 NDST4 MARK2P4 HYCC1 GSDMA AC109486.1 AC007163.1 GTF2IRD2P1 DEPP1 CRPPA KCNH7 FKRP TCP10L3
